Congenital absent nipple
Homo sapiens, DisGeNET, all sources

UMLS: C0175755
Class: Congenital Abnormality

Score 0.3 or more (1):
- PTPRF (protein tyrosine phosphatase receptor type F)

Score 0.1 to 0.3 (6):
- CDH11 (cadherin 11)
- EDA (ectodysplasin A)
- TP63 (tumor protein p63)
- FIG4 (FIG4 phosphoinositide 5-phosphatase)
- SLC25A24 (solute carrier family 25 member 24)
- TWIST2 (twist family bHLH transcription factor 2)
